Disease: generalized epilepsy with febrile seizures plus
Species: Xenopus laevis
Database: Alliance of Genome Resources disease annotations
Description: An generalized epilepsy that is characterized by febrile seizures often with accessory afebrile generalized tonic-clonic seizures with childhood onset.
Identifier: DOID:0060170
Synonyms: GEFS+
Parent terms: is a Febrile Seizures; is a Idiopathic Generalized Epilepsy
Child terms with annotated genes: generalized epilepsy with febrile seizures plus 2 (2); generalized epilepsy with febrile seizures plus 10 (2); generalized epilepsy with febrile seizures plus 9 (1); generalized epilepsy with febrile seizures plus 1 (2)
Evidence codes: IEA electronic annotation

Associated genes (4):
- gabrd.L (gamma-aminobutyric acid (GABA) A receptor, delta L homeolog): implicated via orthology, IEA based on GABRD (Hsa)
- scn1a.L (sodium channel, voltage gated, type I alpha subunit L homeolog): implicated via orthology, IEA based on SCN1A (Hsa)
- scn1a.S (sodium channel, voltage gated, type I alpha subunit S homeolog): implicated via orthology, IEA based on SCN1A (Hsa)
- slc32a1.S (solute carrier family 32 member 1 S homeolog): implicated via orthology, IEA based on SLC32A1 (Hsa)

Further genes annotated to more specific terms (5):
hcn1.L, scn1b.S, scn1b.L, stx1b.L, hcn1.S
